Organism: Mus musculus
Source: singleCellBase
Tissue: NA

Markers, PMID 33301708 (6):
- Cacnb3 (calcium channel, voltage-dependent, beta 3 subunit)
- Ccl22 (C-C motif chemokine ligand 22)
- Ccr7 (C-C motif chemokine receptor 7)
- Cd83 (CD83 antigen)
- Fscn1 (fascin actin-bundling protein 1)
- Syngr2 (synaptogyrin 2)

Cell type: Mature classical dc, NA
Papers: Obesity Shapes Metabolism in the Tumor Microenvironment to Suppress Anti-Tumor Immunity
